Organism: Sus scrofa
Source: Gene Ontology annotations
Aspect: biological process
Evidence codes: IEA electronic annotation

Genes annotated directly (2):
- PINK1 (PTEN induced kinase 1): involved in, IEA
- VPS35 (VPS35 retromer complex component): involved in, IEA

GO term: mitochondrion to lysosome vesicle-mediated transport
Vesicle-mediated transport of cargo from the mitochondrion to the lysosome, mediated by a mitochondrion-derived vesicle.
Identifier: GO:0099074
Synonyms: mitochondrion to lysosome transport
Parent terms: is a mitochondrial transport; is a lysosomal transport; is a mitochondrion-derived vesicle mediated transport
